ARRDC2 (Homo sapiens): relations recorded in curated interaction databases

ARRDC2 interacts with EPN2 (IntAct/BioGRID) [PMID 32296183]; IMPDH1 (BioGRID) [PMID 33961781]; PIPSL (BioGRID) [PMID 33961781]; TOP3B (BioGRID) [PMID 35748872]; WWP1 (BioGRID) [PMID 21191027, 33961781]; ZRANB1 (IntAct/BioGRID) [PMID 32296183].